Organism: Homo sapiens
Source: Harmonizome dataset CTD Gene-Chemical Interactions
Set type: chemical
Association: gene-chemical associations by manual literature curation
Measurement: association by literature curation

Genes (10):
AHR, CYP1B1, CYP3A4, EPHX1, CYP1A1, IL1B, CYP2C9, CYP11B1, CYP1A2, ARNT

Set: 3',4'-dimethoxyflavone
Link: http://ctdbase.org/detail.go?type=chem&acc=C509288
